Organism: Homo sapiens
Source: TFLink, small-scale evidence

Targets (5):
- PCNA (proliferating cell nuclear antigen): inferred by curator [TRRUST]; PMID 18386260, 29087512
- ERBB2 (erb-b2 receptor tyrosine kinase 2): inferred by curator [TRRUST]; PMID 22899247, 29087512
- FASN (fatty acid synthase): inferred by curator [TRRUST]; PMID 29087512, 10903433
- AR (androgen receptor): chromatin immunoprecipitation assay, inferred by curator [HTRI, TRRUST]; PMID 22900683, 29087512, 18413735, 19790234
- FAS (Fas cell surface death receptor): inferred by curator [TRRUST]; PMID 29087512, 10903433

Transcription factor: PURA (purine rich element binding protein A)
